CAL62
Homo sapiens, Harmonizome dataset CCLE Cell Line Gene Mutation Profiles

Set type: cell line
Association: gene-cell line associations by mutation of gene in cell line
Measurement: gene mutation by hybrid capture sequencing

Genes (70):
ADAM28 AKAP9 ALPK2 AR ASPH BICRA BTG1 CACNB2 CDC25C CDK11B CHD1 CLTCL1 CNTN6 CREBBP CXCL12 DST DVL1 EP300 EPHA3 EPHA6 ETV1 FLI1 FLT4 FN1 GPR87
GRIA3 HNF1A IL1RN ILK INHBA ITPR2 KLF6 KLK7 KRAS LRRK2 MAF MAML3 MAP3K1 MAP3K14 MEF2A MERTK MGA MIEN1 MLLT10 NCAM1 NEK3 NEK9 NF2 NFIA NFKB1
NPR1 NR1H2 PAX3 PDE4DIP PGGT1B PGR PRKD1 PRKDC RECQL4 SLC6A8 STAG3 TGFB2 THRAP3 TLE1 TMEM123 TP53 TP63 TRPM8 TRPS1 VEGFC
